Organism: Saccharomyces cerevisiae S288C
Source: Saccharomyces Genome Database phenotype annotations

Genes whose perturbation gives this phenotype (5):
- PLC1 (phosphatidylinositol phospholipase C): null, classical genetics, glucose stimulated PMID:18375619
- PDE2 (3',5'-cyclic-nucleotide phosphodiesterase PDE2): null, classical genetics PMID:26329457
- IRA1 (GTPase-activating protein IRA1): null, classical genetics PMID:2540426
- PDE1 (3',5'-cyclic-nucleotide phosphodiesterase PDE1): null, classical genetics PMID:6300049; null, classical genetics PMID:9880329
- UBP3 (mRNA-binding ubiquitin-specific protease UBP3): null, classical genetics PMID:23476013

Phenotype: chemical compound accumulation: increased (3',5'-cyclic AMP)
Parent terms: is a chemical compound accumulation: increased
